SIN3-ING1b complex I (human)
Homo sapiens, Enrichr library CORUM

Set type: subunits of a protein complex or assembly
Resource: http://mips.helmholtz-muenchen.de/genre/proj/corum/

Genes (9):
- ARID4B (AT-rich interaction domain 4B)
- HDAC1 (histone deacetylase 1)
- HDAC2 (histone deacetylase 2)
- ING1 (inhibitor of growth family member 1)
- RBBP4 (RB binding protein 4, chromatin remodeling factor)
- RBBP7 (RB binding protein 7, chromatin remodeling factor)
- SAP18 (Sin3A associated protein 18)
- SAP30 (Sin3A associated protein 30)
- SIN3A (SIN3 transcription regulator family member A)
